negative thymic T cell selection
Canis lupus familiaris, Gene Ontology annotations

The process of elimination of immature T cells in the thymus which react strongly with self-antigens.

Identifier: GO:0045060
Synonyms: negative thymic T lymphocyte selection; negative thymic T-cell selection; negative thymic T-lymphocyte selection
Parent terms: is a negative T cell selection; is a thymic T cell selection
Aspect: biological process
Evidence codes: IBA biological aspect of ancestor; IEA electronic annotation

Genes annotated directly (3):
- AIRE (autoimmune regulator): involved in, IBA
- CCR7 (C-C motif chemokine receptor 7): involved in, IEA
- GLI3 (GLI family zinc finger 3): involved in, IEA
